# mast cell granule

Organism: Homo sapiens
Source: Harmonizome dataset GO Cellular Component Annotations 2015
Set type: cellular component

Coarse, bluish-black staining cytoplasmic granules, bounded by a plasma membrane and found in mast cells and basophils. Contents include histamine, heparin, chondroitin sulfates, chymase and tryptase. (Gene Ontology, GO_0042629)

Genes (21):
ADORA3, ANXA1, BTK, CHGA, CPLX2, CXCR2, KIT, LAT, LAT2, LYN, MILR1, MRGPRX2, NPPA, PIK3CD, PIK3CG, PLA2G3, RASGRP1, S100A13, SNAP23, SRGN, YWHAZ

Link: http://amigo.geneontology.org/amigo/term/GO:0042629
